Organism: Homo sapiens
Source: Probes & Drugs

Targets (4):
- KMT2A (lysine methyltransferase 2A): biochemical pActivity 4.6
- MEN1 (menin 1): biochemical pActivity 4.6
- PKM (pyruvate kinase M1/2): biochemical pActivity 5.75
- RXFP1 (relaxin family peptide receptor 1): biochemical pActivity 4.55

Compound: PD230785
